ACVR1B (activin A receptor type 1B)
Homo sapiens, KEA3, mentha library

Content: binding partners from mentha

Interacting proteins (42):
- VPS16 (VPS16 core subunit of CORVET and HOPS complexes)
- IGSF1 (immunoglobulin superfamily member 1)
- SMAD3 (SMAD family member 3)
- SNX2 (sorting nexin 2)
- SPINT2 (serine peptidase inhibitor, Kunitz type 2)
- TSNAX (translin associated factor X)
- ZNF644 (zinc finger protein 644)
- ELAVL1 (ELAV like RNA binding protein 1)
- PEG10 (paternally expressed 10)
- PRKACB (protein kinase cAMP-activated catalytic subunit beta)
- ACVR1 (activin A receptor type 1)
- TGFBR2 (transforming growth factor beta receptor 2)
- FKBP1A (FKBP prolyl isomerase 1A)
- XIAP (X-linked inhibitor of apoptosis)
- SMAD2 (SMAD family member 2)
- INHBA (inhibin subunit beta A)
- NEDD4L (NEDD4 like E3 ubiquitin protein ligase)
- BMPR2 (bone morphogenetic protein receptor type 2)
- TSPAN17 (tetraspanin 17)
- NTRK1 (neurotrophic receptor tyrosine kinase 1)
- RXRA (retinoid X receptor alpha)
- HEPACAM2 (HEPACAM family member 2)
- SMAD6 (SMAD family member 6)
- CDC50A (cell division cycle 50 P4-ATPase accessory subunit A)
- TSPAN3 (tetraspanin 3)
- SMAD7 (SMAD family member 7)
- BAMBI (BMP and activin membrane bound inhibitor)
- TSC22D1 (TSC22 domain family member 1)
- INHBB (inhibin subunit beta B)
- HSP90AA1 (heat shock protein 90 alpha family class A member 1)
- ACVR2A (activin A receptor type 2A)
- MRAP2 (melanocortin 2 receptor accessory protein 2)
- ADGRG5 (adhesion G protein-coupled receptor G5)
- SNX1 (sorting nexin 1)
- OTUB1 (OTU deubiquitinase, ubiquitin aldehyde binding 1)
- ACVR2B (activin A receptor type 2B)
- SMURF1 (SMAD specific E3 ubiquitin protein ligase 1)
- HSP90AB1 (heat shock protein 90 alpha family class B member 1)
- BAG6 (BAG cochaperone 6)
- CDC50B (cell division cycle 50 P4-ATPase accessory subunit B)
- OS9 (OS9 endoplasmic reticulum lectin)
- CRIPTO (cripto, EGF-CFC family member)
